Cephalorhynchus heavisidii: curated Gene Ontology annotations
Source: UniProt-GOA
Evidence codes: ISS sequence or structural similarity

mitochondrial inner membrane (cellular component, GO:0005743)
- MT-CYB (Cytochrome b): located in, ISS
